Organism: Arabidopsis thaliana
Source: Gene Ontology annotations
Aspect: biological process
Evidence codes: IMP mutant phenotype

Genes annotated directly (2):
- NF-YC4 (nuclear factor Y, subunit C4): acts upstream of or within, IMP PMID:26554020
- QQS (qua-quine starch): acts upstream of or within, IMP PMID:26554020

GO term: negative regulation of starch biosynthetic process
Any process that stops, prevents, or reduces the frequency, rate or extent of the chemical reactions and pathways resulting in the formation of starch.
Identifier: GO:7770012
Parent terms: is a negative regulation of macromolecule biosynthetic process; is a regulation of starch biosynthetic process; is a negative regulation of carbohydrate metabolic process
Regulates: negatively regulates starch biosynthetic process
